Gene set: BL1152 (AXL)
Species: Homo sapiens
Database: Harmonizome dataset NURSA Protein Complexes
Set type: protein complex
Association: protein-protein complex associations by identification of protein in complex recovered using IP-MS
Measurement: protein complex by immuno-precipitation followed by mass spectrometry

Genes (126):
- SAMD1 (sterile alpha motif domain containing 1)
- RPS4Y1 (ribosomal protein S4 Y-linked 1)
- FCHSD1 (FCH and double SH3 domains 1)
- DDX17 (DEAD-box helicase 17)
- PLPPR4 (phospholipid phosphatase related 4)
- HSP90AB1 (heat shock protein 90 alpha family class B member 1)
- HSPA2 (heat shock protein family A (Hsp70) member 2)
- POLDIP3 (DNA polymerase delta interacting protein 3)
- PCBP3 (poly(rC) binding protein 3)
- RFC3 (replication factor C subunit 3)
- STAT6 (signal transducer and activator of transcription 6)
- MTREX (Mtr4 exosome RNA helicase)
- DSP (desmoplakin)
- PRR4 (proline rich 4)
- HSPD1 (heat shock protein family D (Hsp60) member 1)
- TUBB6 (tubulin beta 6 class V)
- ITCH (itchy E3 ubiquitin protein ligase)
- HSPA8 (heat shock protein family A (Hsp70) member 8)
- EBNA1BP2 (EBNA1 binding protein 2)
- RPL10A (ribosomal protein L10a)
- NRXN1 (neurexin 1)
- HSP90AA1 (heat shock protein 90 alpha family class A member 1)
- KNSTRN (kinetochore localized astrin (SPAG5) binding protein)
- ACTG2 (actin gamma 2, smooth muscle)
- HSPA6 (heat shock protein family A (Hsp70) member 6)
- PCBP2 (poly(rC) binding protein 2)
- PRIMA1 (proline rich membrane anchor 1)
- GTF2I (general transcription factor IIi)
- DNAH12 (dynein axonemal heavy chain 12)
- COLGALT1 (collagen beta(1-O)galactosyltransferase 1)
- TOP2A (DNA topoisomerase II alpha)
- SPAG5 (sperm associated antigen 5)
- LRWD1 (leucine rich repeats and WD repeat domain containing 1)
- LYZ (lysozyme)
- ZNF337 (zinc finger protein 337)
- BOC (BOC cell adhesion associated, oncogene regulated)
- HRNR (hornerin)
- FBXO30 (F-box protein 30)
- KHDRBS1 (KH RNA binding domain containing, signal transduction associated 1)
- RPS3 (ribosomal protein S3)
- LARP1B (La ribonucleoprotein 1B)
- TUBB4B (tubulin beta 4B class IVb)
- HNRNPK (heterogeneous nuclear ribonucleoprotein K)
- BCLAF3 (BCLAF1 and THRAP3 family member 3)
- PHF8 (PHD finger protein 8)
- MATR3 (matrin 3)
- FNBP4 (formin binding protein 4)
- FLNA (filamin A)
- PHGDH (phosphoglycerate dehydrogenase)
- EIF4ENIF1 (eukaryotic translation initiation factor 4E nuclear import factor 1)
- EXOSC4 (exosome component 4)
- DDX31 (DEAD-box helicase 31)
- RGL2 (ral guanine nucleotide dissociation stimulator like 2)
- PARP1 (poly(ADP-ribose) polymerase 1)
- VIM (vimentin)
- RPS8 (ribosomal protein S8)
- PRPF19 (pre-mRNA processing factor 19)
- LRRC75A (leucine rich repeat containing 75A)
- PSMA7 (proteasome 20S subunit alpha 7)
- MAD1L1 (mitotic arrest deficient 1 like 1)
- NDRG1 (N-myc downstream regulated 1)
- AKIRIN2 (akirin 2)
- RUVBL1 (RuvB like AAA ATPase 1)
- RUVBL2 (RuvB like AAA ATPase 2)
- TUBB2A (tubulin beta 2A class IIa)
- NOP56 (NOP56 ribonucleoprotein)
- TUBA1C (tubulin alpha 1c)
- PRPH (peripherin)
- ARID3A (AT-rich interaction domain 3A)
- TUBB (tubulin beta class I)
- HNRNPU (heterogeneous nuclear ribonucleoprotein U)
- DKC1 (dyskerin pseudouridine synthase 1)
- PLIN5 (perilipin 5)
- TARDBP (TAR DNA binding protein)
- EEF1A2 (eukaryotic translation elongation factor 1 alpha 2)
- PSMB6 (proteasome 20S subunit beta 6)
- DDX5 (DEAD-box helicase 5)
- HSPA1L (heat shock protein family A (Hsp70) member 1 like)
- HDAC1 (histone deacetylase 1)
- PTBP1 (polypyrimidine tract binding protein 1)
- CWC22 (CWC22 spliceosome associated protein)
- SFPQ (splicing factor proline and glutamine rich)
- NAT10 (N-acetyltransferase 10)
- ARHGEF2 (Rho/Rac guanine nucleotide exchange factor 2)
- PCMT1 (protein-L-isoaspartate (D-aspartate) O-methyltransferase)
- CDC5L (cell division cycle 5 like)
- RAB5B (RAB5B, member RAS oncogene family)
- EXOSC6 (exosome component 6)
- RPS3A (ribosomal protein S3A)
- PSMA5 (proteasome 20S subunit alpha 5)
- RPLP0 (ribosomal protein lateral stalk subunit P0)
- RPL7 (ribosomal protein L7)
- DSG1 (desmoglein 1)
- TUBA4A (tubulin alpha 4a)
- NES (nestin)
- RAVER1 (ribonucleoprotein, PTB binding 1)
- LMNA (lamin A/C)
- ARSG (arylsulfatase G)
- SPTA1 (spectrin alpha, erythrocytic 1)
- TUBA3E (tubulin alpha 3e)
- DDX41 (DEAD-box helicase 41)
- EIF4A2 (eukaryotic translation initiation factor 4A2)
- POLR1C (RNA polymerase I and III subunit C)
- NUS1 (NUS1 dehydrodolichyl diphosphate synthase subunit)
- MYH9 (myosin heavy chain 9)
- NUMA1 (nuclear mitotic apparatus protein 1)
- ACSM3 (acyl-CoA synthetase medium chain family member 3)
- BIN1 (bridging integrator 1)
- TP53BP2 (tumor protein p53 binding protein 2)
- ADAMTS14 (ADAM metallopeptidase with thrombospondin type 1 motif 14)
- U2AF1 (U2 small nuclear RNA auxiliary factor 1)
- MKI67 (marker of proliferation Ki-67)
- EIF4A3 (eukaryotic translation initiation factor 4A3)
- EXOSC10 (exosome component 10)
- RPL8 (ribosomal protein L8)
- RAD50 (RAD50 double strand break repair protein)
- SH3GL1 (SH3 domain containing GRB2 like 1, endophilin A2)
- RFC4 (replication factor C subunit 4)
- DDI2 (DDI proteasomal shuttling factor 2)
- HSPA1B (heat shock protein family A (Hsp70) member 1B)
- CLUH (CLUH binding protein of NUMT mRNA)
- TULP1 (TUB like protein 1)
- RFC2 (replication factor C subunit 2)
- PLEKHH3 (pleckstrin homology, MyTH4 and FERM domain containing H3)
- RACGAP1 (Rac GTPase activating protein 1)
- HSPA5 (heat shock protein family A (Hsp70) member 5)
